Precordial pain
Homo sapiens, Human Phenotype Ontology gene annotations

A type of chest pain that arises in the or under the left breast and often described as throbbing, stabbing, or burning, and lasting hours or longer. The pain may arise with or after effort, and may spread to the left arm or left side of the neck.

Identifier: HP:0032141
Parent terms: is a Chest pain

Genes with this phenotype in their diseases (3):
- PNPLA2 (patatin like domain 2, triacylglycerol lipase): Primary triglyceride deposit cardiomyovasculopathy (ORPHA:565612, frequent)
- COL4A5 (collagen type IV alpha 5 chain): X-linked Alport syndrome-diffuse leiomyomatosis (ORPHA:1018, occasional)
- COL4A6 (collagen type IV alpha 6 chain): X-linked Alport syndrome-diffuse leiomyomatosis (ORPHA:1018, occasional)
